peptidase activity
Nakaseomyces glabratus CBS 138, Gene Ontology annotations

Catalysis of the hydrolysis of a peptide bond. A peptide bond is a covalent bond formed when the carbon atom from the carboxyl group of one amino acid shares electrons with the nitrogen atom from the amino group of a second amino acid.

Identifier: GO:0008233
Synonyms: hydrolase, acting on peptide bonds; peptide hydrolase activity; protease activity
Parent terms: is a hydrolase activity; is a catalytic activity, acting on a protein
Child terms with annotated genes: endopeptidase activity (31); ATP-dependent peptidase activity (2); cysteine-type peptidase activity (10); serine-type peptidase activity (14); metallopeptidase activity (28); exopeptidase activity (15); ubiquitin-like protein peptidase activity (15); aspartic-type peptidase activity (10); threonine-type peptidase activity (3)
Aspect: molecular function
Evidence codes: IEA electronic annotation

Genes annotated directly: enables, IEA (5):
- YPS2
- KEX2 (kexin KEX2)
- CAGL0I08217g
- CAGL0B03619g
- CAGL0M01298g

Further genes annotated to more specific terms (68):
- CWP1.2 (CWP1.2)
- CAGL0M10593g
- CAGL0M13783g
- CAGL0F02233g
- CAGL0J04422g
- APE1 (metalloaminopeptidase APE1)
- YPS9 (pepsin-like aspartic protease)
- CAGL0I05522g
- CAGL0M01936g
- CAGL0I00682g
- CAGL0F02893g
- CAGL0G07623g
- CAGL0C00319g
- CAGL0E02651g
- PEP4 (proteinase A)
- CAGL0J07568g
- CAGL0J00341g
- YPS3 (pepsin-like aspartic protease)
- CAGL0G06072g
- CAGL0I01298g
- CAGL0J03300g
- CAGL0B00418g
- CAGL0F05951g
- CAGL0J00583g
- CAGL0I06765g
- CAGL0H09416g
- CAGL0D03058g
- YPS5 (YPS5)
- CAGL0H05335g
- YPS6 (pepsin-like aspartic protease)
- CAGL0K10252g
- SUS1 (Sus1p)
- YPS7 (putative aspartic endopeptidase)
- CAGL0L13266g
- YPS8 (pepsin-like aspartic protease)
- CAGL0D02112g
- CAGL0C05093g
- CAGL0G05676g
- CAGL0L10802g
- YCA1
- CAGL0G02563g
- CAGL0G01804g
- CAGL0L09174g
- CAGL0H03289g
- CAGL0F06721g
- CAGL0E06226g
- UBP8 (ubiquitin-specific protease UBP8)
- CAGL0H00803g
- SGF11 (SAGA histone acetyltransferase complex subunit SGF11)
- CAGL0L01639g
- CAGL0J01353g
- CAGL0C04609g
- CAGL0L02651g
- CAGL0G01232g
- CAGL0L08360g
- CAGL0K05093g
- CAGL0L04312g
- CAGL0G03971g
- CAGL0G09251g
- CAGL0G03641g
- CAGL0A04477g
- CAGL0K08866g
- CAGL0G01430g
- YPS10 (pepsin-like aspartic protease)
- YPS11 (pepsin-like aspartic protease)
- YPS4 (YPS4)
- CAGL0L09185g
- CAGL0L09152g
